GO term: cytochrome-c oxidase activity
Species: Candida parapsilosis CDC317
Database: Gene Ontology annotations
Description: Catalysis of the reaction: 4 Fe(II)-[cytochrome c] + O2 + 8 H+(in) = 4 Fe(III)-[cytochrome c] + 2 H2O + 4 H+(out).
Identifier: GO:0004129
Synonyms: cytochrome c oxidase activity
Parent terms: is a electron transfer activity; is a proton transmembrane transporter activity; is a oxidoreduction-driven active transmembrane transporter activity; is a oxidoreductase activity, acting on a heme group of donors; is a active monoatomic ion transmembrane transporter activity
Aspect: molecular function
Evidence codes: IEA electronic annotation

Genes annotated directly (4):
- cox2 (cytochrome oxidase subunit 2): enables, IEA
- CPAR2_210500 (uncharacterized protein): contributes to, IEA
- cox3 (cytochrome oxidase subunit 3): enables, IEA
- cox1 (cytochrome oxidase subunit 1;hypothetical protein): enables, IEA | contributes to, IEA
